Organism: Homo sapiens
Source: Harmonizome dataset HuGE Navigator Gene-Phenotype Associations
Set type: phenotype
Association: gene-phenotype associations by automated GWAS curation
Measurement: genetic association by text-mining

Genes (8):
- CBS (cystathionine beta-synthase)
- F5 (coagulation factor V)
- FOLH1 (folate hydrolase 1)
- MTHFR (methylenetetrahydrofolate reductase)
- MTR (5-methyltetrahydrofolate-homocysteine methyltransferase)
- MTRR (5-methyltetrahydrofolate-homocysteine methyltransferase reductase)
- RFC1 (replication factor C subunit 1)
- TCN2 (transcobalamin 2)

Gene list: Vitamin B Deficiency
